Set: Pain, swelling or discharge of eye
Species: Homo sapiens
Database: Enrichr library PheWeb 2019
Set type: genes mapped to variants associated with a trait
Resource: http://pheweb.sph.umich.edu/

Genes (11):
CAMKK1, CDC7, CTDP1, DPP6, EDIL3, KYNU, L3MBTL4, OTX2, SALL3, SRPX2, WWC1
